# WNK4

Organism: Homo sapiens
Source: Harmonizome dataset PhosphoSitePlus Substrates of Kinases
Set type: kinase
Association: substrate-kinase associations from low-throughput or high-throughput phosphoproteomics data
Measurement: association by data aggregation

WNK lysine deficient protein kinase 4. This gene encodes a member of the WNK family of serine-threonine protein kinases. The kinase is part of the tight junction complex in kidney cells, and regulates the balance between NaCl reabsorption and K(+) secretion. The kinase regulates the activities of several types of ion channels, cotransporters, and exchangers involved in electrolyte flux in epithelial cells. Mutations in this gene result in pseudohypoaldosteronism type IIB.[provided by RefSeq, Sep 2009] (NCBI Entrez Gene Database, 65266)

Genes (4):
CLDN7, SLC12A3, STK39, WNK4

Link: http://www.ncbi.nlm.nih.gov/gene/65266
